Glutamate receptor AMPA 1 (GRIA1)
Therapeutic Target Database, successful target

Gene: GRIA1
Synonyms: Glutamate receptor ionotropic, AMPA 1; Glutamate receptor 1; GluR-K1; GluR-A; GluR-1; GluA1; GLUR1; GLUH1; AMPA-selective glutamate receptor 1
Class: Glutamate-gated ion channel
Function: L-glutamate acts as an excitatory neurotransmitter at many synapses in the central nervous system. Binding of the excitatory neurotransmitter L-glutamate induces a conformation change, leading to the opening of the cation channel, and thereby converts the chemical signal to an electrical impulse. The receptor then desensitizes rapidly and enters a transient inactive state, characterized by the presence of bound agonist. In the presence of CACNG4 or CACNG7 or CACNG8, shows resensitization which is characterized by a delayed accumulation of current flux upon continued application of glutamate. Ionotropic glutamate receptor.

Drugs by highest clinical status
Approved: E-2007 (inhibitor)
Phase 1: NBQX (inhibitor)
Discontinued in Phase 2: YM-90K (inhibitor)
Discontinued in Phase 1: Farampator (binder)
Terminated: SORETOLIDE (modulator); GYKI-52466 (inhibitor); GYKI-53655 (inhibitor); Zonampanel (inhibitor)
Investigative: Philanthotoxin-343 (inhibitor); Argiotoxin-636 (inhibitor); (S)-WILLARDIINE (inhibitor); Piriqualone (inhibitor); N-(4-hydroxyphenylpropanyl)-spermine (inhibitor); (S)-AMPA (inhibitor); joro toxin (blocker (channel blocker)); ATPO (antagonist); (S)-5-fluorowillardiine (agonist); [3H]AMPA (agonist); RPR-118723 (inhibitor); 7-chloro-3-hydroxyquinazoline-2,4-dione (inhibitor); [3H]CNQX (antagonist); DNQX (inhibitor); [3H]kainate (inhibitor)
